Disease: Age-Related Memory Disorders
Species: Homo sapiens
Database: DisGeNET, all sources
UMLS: C0751292
Class: Mental or Behavioral Dysfunction

Score 0.3 or more (43):
ACHE, APP, AVP, BCL2, CHD1, CHRM1, CHRNA7, COMT, DRD2, GABRA5, GRPR, HLA-DPB1, HTR1A, HTR6, HTR7, IGF2, IL1B, INS, LNPEP, MAPT, MDK, MIF, NQO2, NPY, PRKN,
PNOC, PSEN1, REL, SLC6A3, SLC6A4, STAT3, SYP, VEGFA, KL, AKAP5, MAGI2, SIGMAR1, HRH3, GIT1, CALY, SPHK2, SLC17A7, SLC17A6
